RNA polymerase I complex
Gallus gallus, Gene Ontology annotations

RNA polymerase I, one of three nuclear DNA-directed RNA polymerases found in all eukaryotes, is a multisubunit complex; typically it produces rRNAs. Two large subunits comprise the most conserved portion including the catalytic site and share similarity with other eukaryotic and bacterial multisubunit RNA polymerases. The remainder of the complex is composed of smaller subunits (generally ten or more), some of which are also found in RNA polymerase III and others of which are also found in RNA polymerases II and III. Although the core is competent to mediate ribonucleic acid synthesis, it requires additional factors to select the appropriate template.

Identifier: GO:0005736
Synonyms: DNA-directed RNA polymerase I complex
Parent terms: is a DNA-directed RNA polymerase complex; is a nuclear protein-containing complex; part of nucleolus
Aspect: cellular component
Evidence codes: IBA biological aspect of ancestor; IEA electronic annotation

Genes annotated directly: part of, IBA; IEA (9):
POLR1E, POLR1A, POLR1D, POLR1B, TWISTNB, POLR2F, POLR1C, POLR2E, POLR2L
